GO term: habenula development
Species: Rattus norvegicus
Database: Gene Ontology annotations
Description: The progression of the habenula over time from its initial formation until its mature state. The habenula is the group of nuclei that makes up the stalk of the pineal gland.
Identifier: GO:0021986
Parent terms: is a animal gross anatomical part developmental process; part of epithalamus development
Aspect: biological process
Evidence codes: ISO sequence orthology

Genes annotated directly (3):
- Pou4f1 (POU class 4 homeobox 1): acts upstream of or within, ISO
- Pax6 (paired box 6): acts upstream of or within, ISO
- Nr4a2 (nuclear receptor subfamily 4, group A, member 2): acts upstream of or within, ISO
